# 46,XX sex reversal 2

Organism: Xenopus tropicalis
Source: Alliance of Genome Resources disease annotations
Evidence codes: IEA electronic annotation

A 46,XX sex reversal that has material basis in heterozygous duplication or triplication of a 68-kb regulatory region -584 to -516 kb upstream of the SOX9 gene on chromosome 17q24.

Associated genes (1):
- sox9 (SRY-box 9): implicated via orthology, IEA based on SOX9 (Hsa)

Identifier: DOID:0111763
Synonyms: chromosome 17q24 duplication syndrome; SRXX2
Parent terms: is a autosomal dominant disease; is a 46,XX sex reversal; is a 46 XX gonadal dysgenesis
